# Commissureless (COMML)

Organism: Drosophila melanogaster
Source: FlyBase gene groups

Members (3):
- comm (commissureless)
- comm2 (comm2)
- comm3 (comm3)

Identifier: FBgg0000710
